Organism: Homo sapiens
Source: GenCC gene-disease validity submissions

Genes (2):
- GLI1 (GLI family zinc finger 1): supportive (autosomal dominant, Orphanet) PMID:31549748
- GLI3 (GLI family zinc finger 3): supportive (autosomal dominant, Orphanet) PMID:18000979 PMID:26394607

Disease: postaxial polydactyly type B
Identifier: MONDO:0019674
